Gene group: Glycerol-3-phosphate dehydrogenases (nad+) (GPDHN)
Species: Drosophila melanogaster
Database: FlyBase gene groups
Identifier: FBgg0001072
Parent terms: subgroup of Ch-oh oxidoreductases, nad or nadp as acceptor (OXRNAD)

Members (3):
- Gpdh1 (Glycerol-3-phosphate dehydrogenase 1)
- Gpdh2 (Glycerol-3-phosphate dehydrogenase 2)
- Gpdh3 (Glycerol-3-phosphate dehydrogenase 3)
